Hypochondroplasia
Homo sapiens, Enrichr library Jensen DISEASES

Set type: genes associated with a disease
Resource: http://diseases.jensenlab.org/

Genes (10):
- NPPC (natriuretic peptide C)
- MIB2 (MIB E3 ubiquitin protein ligase 2)
- TLX1NB (TLX1 neighbor)
- FGF3 (fibroblast growth factor 3)
- TK1 (thymidine kinase 1)
- RASIP1 (Ras interacting protein 1)
- SHOX (SHOX homeobox)
- GHR (growth hormone receptor)
- FGFR2 (fibroblast growth factor receptor 2)
- ATF2 (activating transcription factor 2)
